Gene set: Complications of cardiac/vascular device, implant, and graft
Species: Homo sapiens
Database: Enrichr library PheWeb 2019
Set type: genes mapped to variants associated with a trait
Resource: http://pheweb.sph.umich.edu/

Genes (19):
EPHB1, SPANXN1, BACH2, HHAT, CRIM1, PCDH18, RALGPS2, PIEZO2, MAOA, NALF1, DOCK10, RBFOX1, FOXD2, SMIM13, C4orf33, SLC35B3, CDH18, SLITRK1, ELOVL2
